# Brush Cell (Tuft Cell) Trachea Mouse

Organism: Mus musculus
Source: Enrichr library CellMarker 2024
Set type: marker genes of a cell type
Resource: http://bio-bigdata.hrbmu.edu.cn/CellMarker/

Genes (62):
Alox5ap, Anxa4, Apex1, Atp2a3, Avil, Bmx, Bpgm, Calm2, Ccdc28b, Cd300lf, Cd47, Chn2, Coprs, Dclk1, Espn, Ethe1, Etv1, Fxyd6, Fyb1, Gnat3, Gnb3, Gng13, H2aj, Hck, Inpp5d,
Irag2, Itgb7, Ivns1abp, Kctd12, Krt18, LGALS13, Ltc4s, Ly6g6f, Matk, Mctp1, Mcub, Mydgf, Nkd1, Pde2a, Pik3cg, Pik3r5, Pitpnc1, Plk2, Pou2f3, Prss53, Ptpn18, Ptpn6, Rassf6, Reep5, Rgs13,
Rgs2, Selenom, Sh2d7, Sh3bgrl, Six1, Sox9, Spib, Tmem245, Trpm5, Tspan6, Vav1, Zfp428
